# response to estrogen

Organism: Canis lupus familiaris
Source: Gene Ontology annotations
Aspect: biological process
Evidence codes: IBA biological aspect of ancestor; IEA electronic annotation; ISS sequence or structural similarity

Any process that results in a change in state or activity of a cell or an organism (in terms of movement, secretion, enzyme production, gene expression, etc.) as a result of stimulus by an estrogen, C18 steroid hormones that can stimulate the development of female sexual characteristics.

Genes annotated directly (1):
- GHRL (ghrelin and obestatin prepropeptide): involved in, ISS; IEA

Genes annotated directly: involved in, IBA; IEA (4):
CITED1, CITED2, CITED4, ZNF366

Genes annotated directly: involved in, IEA (10):
WBP2, EP300, GATA3, ESR1, SLC34A2, RBBP5, CYP27B1, TRIM25, KMT2D, GHRHR

Further genes annotated to more specific terms (9):
CDK12, CLDN18, CRHBP, MIR493, OCSTAMP, RARA, SFR1, SFRP1, TRIM24

Identifier: GO:0043627
Synonyms: response to estrogen stimulus; response to oestrogen stimulus
Parent terms: is a response to hormone
Child terms with annotated genes: cellular response to estrogen stimulus (11)
